Gene list: Lymphoepithelial Carcinoma
Species: Homo sapiens
Database: Harmonizome dataset DisGeNET Gene-Disease Associations
Link: https://www.disgenet.org/browser/0/1/0/C0334254
Set type: disease
Association: gene-disease associations curated from genetic association studies
Measurement: genetic association by data aggregation from genome-wide association and other genetic association studies

Genes (27):
- ALK (ALK receptor tyrosine kinase)
- ARHGEF2 (Rho/Rac guanine nucleotide exchange factor 2)
- ARMH1 (armadillo like helical domain containing 1)
- ATRX (ATRX chromatin remodeler)
- CD274 (CD274 molecule)
- CDH1 (cadherin 1)
- EBNA1BP2 (EBNA1 binding protein 2)
- EGFR (epidermal growth factor receptor)
- ERBB2 (erb-b2 receptor tyrosine kinase 2)
- IL9 (interleukin 9)
- KRAS (KRas proto-oncogene, GTPase)
- KRT14 (keratin 14)
- KRT20 (keratin 20)
- LANCL1 (LanC like glutathione S-transferase 1)
- LIAT1 (ligand of ATE1)
- MAPK1 (mitogen-activated protein kinase 1)
- NPC1 (NPC intracellular cholesterol transporter 1)
- NUTM1 (NUT midline carcinoma family member 1)
- PDCD1 (programmed cell death 1)
- PDLIM7 (PDZ and LIM domain 7)
- PIK3CA (phosphatidylinositol-4,5-bisphosphate 3-kinase catalytic subunit alpha)
- PSMD7 (proteasome 26S subunit, non-ATPase 7)
- RABEPK (Rab9 effector protein with kelch motifs)
- RPSA (ribosomal protein SA)
- SMUG1 (single-strand-selective monofunctional uracil-DNA glycosylase 1)
- TP53 (tumor protein p53)
- TP63 (tumor protein p63)
